Organism: Mus musculus
Source: Alliance of Genome Resources curated wild-type expression
Aspect: anatomical structure

Genes expressed here (1):
- Kdr (kinase insert domain protein receptor): (TS15, RNA in situ) PMID:8223275

Structure: right vitelline vein embryonic part
Identifier: EMAPA:16699
Parent terms: part of vitelline vein embryonic part; part of right vitelline vein
